KBTBD13 (Homo sapiens): relations recorded in curated interaction databases

KBTBD13 interacts with CUL3 (IntAct/BioGRID) [PMID 22542517, 30190310].